# GOMF_MACROMOLECULE_TRANSMEMBRANE_TRANSPORTER_ACTIVITY

Organism: Mus musculus
Source: MSigDB 2026.2.Mm, GO molecular function

macromolecule transmembrane transporter activity

Members (23):
Abca1, Bloc1s3, Hnrnpa3, Pex13, Pex14, Sec61a1, Sec61a2, Sec61g, Sec62, Sidt1, Sidt2, Slc15a3, Slc15a4, Timm17a, Timm17b, Timm22, Timm23, Tmed10, Tomm20, Tomm22, Tomm40, Tomm40l, Tomm70a

Exact source: GO:0022884
